# Melena

Organism: Homo sapiens
Source: DisGeNET, all sources
Class: Pathologic Function

Score 0.1 to 0.3 (15):
ACVRL1, APC, ATRX, BMPR1A, DAXX, ENG, GP1BA, GP1BB, ITGA2, ITGA2B, ITGB3, PTEN, WAS, KIF23, CD109

UMLS: C0025222
